# PA-TU-8988T

Organism: Homo sapiens
Source: Enrichr library DepMap CRISPR GeneDependency CellLines 2023
Set type: genes whose CRISPR knockout reduces the fitness of a cancer cell line
Resource: https://depmap.org/

Genes (538):
AARS2, AASDHPPT, ABHD11, ACOX1, ACSF2, ACSL3, ADAM11, ADAT2, ADAT3, ADSS2, AGPAT2, AHCYL1, AIFM1, AKR7A3, ALDOC, ALG10B, AMFR, ANAPC13, AQP7, ARF1, ARID4B, ARMC5, ASH2L, ATAD5, ATIC,
ATMIN, ATP2B1, ATP5ME, ATP5MG, ATP5MK, ATP5PF, ATP5PO, ATRX, ATXN10, ATXN7L3, AURKAIP1, BAP1, BCS1L, BECN1, BET1, BLTP2, BRAT1, BRD2, BRPF1, BSCL2, C18ORF21, C19orf38, C1D, C1QBP, C3orf38,
C9orf78, CA5A, CAD, CAMLG, CAMSAP2, CAND1, CCDC137, CCDC152, CCP110, CCR7, CD177, CD2BP2, CDCP2, CDK6, CDS2, CEACAM6, CENPP, CENPQ, CEP55, CEP97, CERS2, CHD1, CHST8, CHTF8, CHTOP,
CIMAP3, CMC1, CNIH4, CNN2, CNOT9, COA5, COA7, COG2, COG5, COG7, COL1A1, COQ3, COQ5, COX11, COX19, COX5B, COX6B1, COX6C, COXFA4, CPOX, CREBBP, CUL2, CWC25, CXADR, CXXC1,
CYB5B, CYC1, CYP2C18, DARS2, DAXX, DCP2, DCTN1, DDA1, DDX1, DDX17, DDX31, DEFB129, DHRS13, DHX30, DICER1, DLD, DLST, DLX3, DNAJC2, DNLZ, DOLK, DOLPP1, DPH1, DPH2, DPH5,
DPH6, DPPA5, DPY19L2, DPY30, E2F3, EAF1, EARS2, ECHS1, EDC4, EEF1A1, EGLN1, EIF5AL1, EIF5B, ELMO2, EMC1, EMC2, EMC4, EMC6, ENO1, EPC2, EPN3, FAIM, FAM117A, FAM25A, FAM50A,
FAR2, FARS2, FASTKD5, FCGR1A, FERMT2, FLII, FOSL1, FUBP1, FZR1, GAB2, GATAD1, GCN1, GCNT3, GCSH, GET1, GFM1, GFM2, GGT1, GGTLC1, GLRX5, GOLT1B, GOSR1, GOT2, GRSF1, H3-3B,
HCCS, HEATR3, HEMK2, HID1, HIKESHI, HMBS, HNRNPA1, HNRNPA1L2, HSBP1, HSD17B10, HSPA14, IBA57, ICE2, IDH3A, IFITM2, IGLON5, IMPDH2, INTS10, INTS13, INTS14, INTS15, INTS4, ISCA1, IST1, ITGAV,
ITGB5, JPT1, JUN, KATNB1, KCNE3, KCTD10, KCTD9, KDM1A, KDM8, KDSR, KGD4, KMT5B, KPNA2, KRAS, KRT31, KRT8, KRTAP17-1, KRTAP21-1, KRTAP4-5, KRTAP9-6, KRTAP9-9, LAGE3, LAMTOR1, LAMTOR4, LARS2,
LCE1B, LCE1F, LCE2C, LCMT1, LGALS9, LIAS, LIG1, LIG3, LIPT1, LLPH, LSM12, LST1, MAD1L1, MAPK1, MAPKAP1, MBTPS2, MCAT, MCMBP, MDM2, MECR, MED15, MED16, MED19, MED24, MED25,
MED7, METTL1, METTL17, MICOS10, MIOS, MIX23, MMGT1, MPRIP, MRE11, MRM2, MRPL12, MRPL14, MRPL15, MRPL16, MRPL17, MRPL19, MRPL2, MRPL20, MRPL23, MRPL28, MRPL3, MRPL46, MRPL48, MRPL50, MRPL51,
MRPL54, MRPL9, MRPS15, MRPS17, MRPS18B, MRPS2, MRPS25, MRPS26, MRPS27, MRPS31, MRPS33, MRPS35, MRPS6, MRPS7, MRPS9, MSL1, MSL2, MTF1, MYBL2, MYCBPAP, MYO18A, NAA35, NAF1, NARS2, NASP,
NDE1, NDUFA13, NDUFA2, NDUFA5, NDUFA8, NDUFA9, NDUFAF3, NDUFB1, NDUFB2, NDUFB4, NDUFB6, NDUFS1, NDUFS2, NDUFV1, NDUFV2, NFRKB, NIPA2, NIPBL, NME6, NPM1, NRBF2, NSMCE1, NSMCE2, NSMCE4A, NSRP1,
NSUN4, NSUN5, NUP35, NXT1, OLFML3, ORC2, ORC3, OSBPL7, OXSM, PABIR1, PAGR1, PARN, PARS2, PCGF1, PDCD5, PDK2, PDZK1, PET117, PEX1, PEX6, PFDN4, PGPEP1, PHF12, PIK3CB, PINX1,
PITRM1, PMM2, PMVK, PNISR, PNKP, PNRC2, POC1A, POLG2, POLR1D, POLR1G, POLR2M, POLR3D, PPA2, PPP6C, PPP6R3, PQBP1, PRCC, PRDM10, PRKAR2A, PRKRIP1, PROCA1, PRORP, PRUNE1, PSMG1, PTAR1,
PTBP1, PTCD1, PTH2, PTK2, PTTG1, PXN, PYURF, QRSL1, RAB18, RAB34, RANBP1, RARS2, RBBP7, RBFA, RBIS, RBM18, RCC1L, RHOA, RMI2, RNF40, RPL13A, RPL15, RPL21, RPL23A, RPL35A,
RPL36A, RPL6, RPL7L1, RPS10, RPS2, RPSA, RPUSD3, RPUSD4, RRN3, RRP36, RSAD1, RSPH9, RTRAF, RTTN, SAMD14, SAMD4B, SCO1, SDHB, SEPHS2, SETDB1, SFTPA1, SGCA, SHLD2, SIVA1, SLC13A2,
SLC16A1, SLC25A26, SLC38A2, SMARCA2, SMG1, SMPD4, SNRNP48, SNRPD3, SNX6, SOWAHC, SP1, SP3, SPAG5, SPCS1, SPNS1, SPRING1, SPRR1B, SREBF1, SRRM2, SSBP1, STAG1, STAG2, STX4, SUMO2, SUPT20H,
SUPT3H, TAC4, TADA1, TADA2A, TADA2B, TADA3, TAF11, TAF13, TAF1D, TAF3, TAF5L, TAF6L, TAPT1, TBC1D20, TCERG1, TEAD1, TEDC1, TEFM, TENT4B, TFAP4, THOC6, TIMM50, TLN1, TMCO6, TMEM242,
TMEM92, TNPO1, TPRKB, TRIM33, TRMT10C, TRMT6, TRMT61A, TRUB2, TSEN15, TSEN34, TSPYL5, TUBB4B, TUBE1, TUFM, TWF1, TWNK, TXNRD1, UBA5, UBE2S, UBIAD1, UFM1, UFSP2, UGT2A3, UGT2B11, UMPS,
UNC119, UNC45A, UQCC2, UQCRQ, USP1, USP18, UTP14A, VCF2, VEZT, VMA21, VPS4A, WARS2, WDR36, WDR48, WDR70, WDR73, WRAP53, XRCC2, XYLT2, YAP1, YJEFN3, YPEL1, YWHAZ, ZCCHC7, ZEB1,
ZFC3H1, ZNF181, ZNF217, ZNF236, ZNF273, ZNF37A, ZNF479, ZNF486, ZNF511, ZNF593, ZNF69, ZNF730, ZRANB2
